NFYB (nuclear transcription factor Y subunit beta)
Homo sapiens, ChEA3 tissue library, all tissues

Content: genes co-expressed with the factor in samples of this tissue

Co-expressed genes (300):
LTN1, CLK2P1, H2AZ1, TRAV24, SRP9, RP1-37M3.8, HMGB1, RP11-794C22.2, EXOSC8, AK6, MORF4L1, UBE2V2, TARS1, UFM1, CXADR, GCLC, TLCD5, SNRPE, HMGB3, THOC1, TERF1, CTC-326K19.6, AC007325.3, AC023491.1, RP11-451O13.1,
FERRY3, SUMO1, FKBP3, EXTL2, L1TD1, NPM1, SUMO2, SRSF3, VBP1, MAD2L1, SNRPD1, PSMD11, SARNP, HELLS, HNRNPDL, CBFB, MRPL32, ZNF738, SSB, SNRPG, POLR3G, ENAH, NAE1, EEF1E1, EIF4E,
PSMA3, PCLAF, MRPL42, DENR, NAP1L1, LSM5, USP44, CTD-2336H13.1, KMT5AP1, LDHB, XRCC5, CNIH1, MSH2, TPRKB, L3MBTL3, SUB1, PRIM2, NASP, UBE2N, RAD51AP1, VRK1, RAN, POLR2K, SINHCAF, MLNR,
DNTTIP2, SSBP1, ZFP42, NREP, RP11-382A20.3, AC009302.2, MND1, PTBP2, PSIP1, CENPK, SDCBP, SLC39A10, BEX3, SIAH2, TAC1, CKS2, HMGN3, CACYBP, CALM2, PPIL4, HAUS1, RP11-240B13.2, BCAT1, ANP32E, SKA2,
HSPE1, KLHL23, TMSB15A, CCNG1, PARPBP, PSMA2, PSMD14, CBX5, NDUFAF4, RP11-380G5.3, PSMA4, CCDC138, PFDN4, BCAS2, CRIPTO3, SLC16A1, COXFA4, SKIL, COX16, FNBP1L, MAT2A, TATDN1, EIF1P2, CKS1B, NLGN4X,
BCCIP, ZNF43, NUDT15, SMC3, SRSF10, GMNN, TMEM167A, BTF3L4, PPAT, RO60, MED4, GLMN, NUDT21, SNRPB2, ATP5MK, NOP10, SNRPF, CRIPTO, RP11-55J15.2, FAM149B1, GGCT, EIF1B, RBBP4, RP11-462D18.2, ESF1,
TET1, NAP1L1P1, LSM3, NDUFB6, SLC39A8, RFC4, RFC3, MOB4, DCAF13, POMP, ATP5MJ, SEM1, TOMM5, RPL35AP26, CFDP1, SET, RPL39L, C17orf75, SRP14, NR6A1, SEMA6A, SKP1, HDAC2, RIDA, NANOG,
NDUFS4, HNRNPA1, C11orf58, GULP1, AASS, CSRP2, SMIM8, GINS1, TRBV7-3, TSPAN6, ZNF121, DOK5, ORC3, AC010150.1, RSL24D1, HIKESHI, SNRPN, NUF2, RRP15, ZNF253, MRPL13, CNMD, DHX36, SLC35F1, C4orf46,
TRIM59, LSM12, ZNF625, SMARCE1, PSMC6, THYN1, RP11-701H24.9, UBQLN2, ZIC2, EIF1AX, YTHDF2, WEE1, CNIH4, ZNF670, NUP93, ZNF770, TCEAL8, HSP90AA6P, ABRACL, OSTC, JADE1, TMEM258, COPS8, RTRAF, CSTF3,
BRCA2, UGP2, TMEM97, CENPU, SGO1, TMEM237, KPNA2, PTGES3, AASDHPPT, EBAG9P1, SYN3, CETN3, COA5, TMX1, SEPTIN7, DTWD1, CHCHD3, AK4, SNRPA1, ZNF93, RPL15, ZNF22, NUP54, CENPE, FANCB,
NFKBID, PDHB, RP11-359H18.2, LSM6, RP4-613B23.5, SDR16C6P, SALL3, CCNB2, PSAT1, PRPF40A, RCN2, BAG4, SMN2, ZNF281, PHC1, MRPL47, SUV39H2, MAGOHB, PTMA, ITGB3BP, FIGN, SLC7A3, SNURF, BARD1, C18orf54,
ANKRD18CP, DEPDC1B, ZNF714, CENPQ, ZNF682, ZNF626, UBE2T, LRRN1, ZNG1F, FABP5, CCT8, PDCD10, NUP37, ENY2, HAUS8, RABL3, SERBP1P6, STRAP, CENPN, TRMT10C, MMS22L, PAICS, PFN2, NKAIN2, LARP7
